Organism: Homo sapiens
Source: miEAA, miRTarBase mature

microRNAs (4):
hsa-miR-3163 hsa-miR-340-5p hsa-miR-3613-3p hsa-miR-4668-5p

microRNA set: IGSF11
